Gene list: Histiocytosis
Species: Homo sapiens
Database: Enrichr library DisGeNET
Set type: genes associated with a disease
Resource: https://www.disgenet.org

Genes (13):
- ARAF (A-Raf proto-oncogene, serine/threonine kinase)
- BRAF (B-Raf proto-oncogene, serine/threonine kinase)
- CD274 (CD274 molecule)
- HPRT1 (hypoxanthine phosphoribosyltransferase 1)
- MAP2K1 (mitogen-activated protein kinase kinase 1)
- MAP2K7 (mitogen-activated protein kinase kinase 7)
- PPT2 (palmitoyl-protein thioesterase 2)
- PTPRC (protein tyrosine phosphatase receptor type C)
- RAF1 (Raf-1 proto-oncogene, serine/threonine kinase)
- SEMA6A (semaphorin 6A)
- SLC29A3 (solute carrier family 29 member 3)
- TLR7 (toll like receptor 7)
- ZHX2 (zinc fingers and homeoboxes 2)
